Set: odorant adaptation variant WBPhenotype:0000203
Species: Caenorhabditis elegans
Database: WormEnrichr library Phenotypes WormBase 2018
Set type: genes associated with a phenotype

Genes (10):
- adp-1
- casy-1 (Calsyntenin C-terminal domain-containing protein;Secreted calsyntenin-1)
- daf-2 (Insulin-like receptor subunit beta;Protein kinase domain-containing protein;receptor protein-tyrosine kinase)
- gcy-28 (Receptor-type guanylate cyclase gcy-28)
- gpb-1 (Guanine nucleotide-binding protein subunit beta-1;WD_REPEATS_REGION domain-containing protein)
- gpc-1 (Guanine nucleotide-binding protein subunit gamma)
- nsy-1 (Mitogen-activated protein kinase kinase kinase nsy-1;mitogen-activated protein kinase kinase kinase)
- olrn-1 (G_PROTEIN_RECEP_F1_2 domain-containing protein)
- osm-9 (Ion transport domain-containing protein)
- slo-1 (BK channel;Calcium-activated potassium channel slo-1)
